cellular ketone metabolic process (GO:0042180)
Homo sapiens, miEAA, GO Annotations indirect mature

microRNAs (49):
- hsa-let-7e-5p
- hsa-miR-1224-3p
- hsa-miR-1247-5p
- hsa-miR-1470
- hsa-miR-181d-5p
- hsa-miR-186-5p
- hsa-miR-188-5p
- hsa-miR-193b-3p
- hsa-miR-20a-3p
- hsa-miR-23b-3p
- hsa-miR-25-3p
- hsa-miR-30d-5p
- hsa-miR-363-5p
- hsa-miR-3689d
- hsa-miR-3692-3p
- hsa-miR-377-5p
- hsa-miR-4287
- hsa-miR-4537
- hsa-miR-455-3p
- hsa-miR-4651
- hsa-miR-4667-3p
- hsa-miR-4685-3p
- hsa-miR-4707-5p
- hsa-miR-4772-3p
- hsa-miR-4787-5p
- hsa-miR-498-5p
- hsa-miR-5088-3p
- hsa-miR-5193
- hsa-miR-5587-3p
- hsa-miR-587
- hsa-miR-608
- hsa-miR-6086
- hsa-miR-615-3p
- hsa-miR-6499-3p
- hsa-miR-6516-5p
- hsa-miR-660-3p
- hsa-miR-6745
- hsa-miR-6752-5p
- hsa-miR-6763-3p
- hsa-miR-6800-3p
- hsa-miR-6842-5p
- hsa-miR-6851-5p
- hsa-miR-6866-3p
- hsa-miR-6867-3p
- hsa-miR-6880-5p
- hsa-miR-7110-5p
- hsa-miR-7113-3p
- hsa-miR-744-5p
- hsa-miR-7847-3p
